positive regulation of DNA replication
Mus musculus, Gene Ontology annotations

Any process that activates or increases the frequency, rate or extent of DNA replication.

Identifier: GO:0045740
Synonyms: up regulation of DNA replication; up-regulation of DNA replication; upregulation of DNA replication
Parent terms: is a regulation of DNA replication; is a positive regulation of DNA metabolic process
Regulates: positively regulates DNA replication
Child terms with annotated genes: positive regulation of DNA-templated DNA replication (15)
Aspect: biological process
Evidence codes: IBA biological aspect of ancestor; IDA direct assay; IEA electronic annotation; IMP mutant phenotype; ISO sequence orthology; ISS sequence or structural similarity

Genes annotated directly (7):
- Dhx9 (DExH-box helicase 9): involved in, ISS; ISO
- Baz1a (bromodomain adjacent to zinc finger domain 1A): involved in, IMP PMID:12434153; IBA; IEA; ISO
- Ereg (epiregulin): involved in, IDA PMID:7706296; IDA PMID:9337852; ISS; ISO; 2 more
- Kctd13 (potassium channel tetramerisation domain containing 13): involved in, IEA
- Ctc1 (CTS telomere maintenance complex component 1): involved in, IDA PMID:19119139; IBA
- Smarca5 (SNF2 related chromatin remodeling ATPase 5): involved in, IMP PMID:12434153; IEA; ISO
- Stn1 (STN1, CST complex subunit): involved in, IDA PMID:19119139

Genes annotated directly: involved in, ISO; IEA (7):
Tnfaip1, Cst3, Ucn, Jun, Cdk1, Atf1, Npm2

Genes annotated directly: involved in, ISO (11):
- Cacybp (calcyclin binding protein)
- Cdc42 (cell division cycle 42)
- Gli2 (GLI-Kruppel family member GLI2)
- Il6 (interleukin 6)
- Map2k4 (mitogen-activated protein kinase kinase 4)
- Mapk8 (mitogen-activated protein kinase 8)
- Mas1 (MAS1 proto-oncogene, G protein-coupled receptor)
- Met (met proto-oncogene, receptor tyrosine kinase)
- Npm1 (nucleophosmin 1)
- Pdgfb (platelet derived growth factor subunit B)
- Rac1 (Rac family small GTPase 1)

Genes annotated directly: involved in, IEA; ISO (5):
- Cdt1 (chromatin licensing and DNA replication factor 1)
- Egfr (epidermal growth factor receptor)
- Faf1 (Fas-associated factor 1)
- Gli1 (GLI-Kruppel family member GLI1)
- Pcna (proliferating cell nuclear antigen)

Genes annotated directly: involved in, ISS; IEA; ISO (4):
Atad5 Kat7 Brpf3 Dna2

Complexes and other annotated entities (1):
- ACF chromatin remodeling complex: involved in, IMP PMID:12434153

Further genes annotated to more specific terms (14):
Ciz1, Ssbp1, Ino80, Mtnap1, E2f7, Ager, Cdk2, Endog, Wiz, Fgfr1, Atrx, Dbf4, Cdc7, E2f8
